stalled replication fork localization to nuclear periphery
Candidozyma auris, Gene Ontology annotations

A cellular localization process where a DNA replication fork that has stalled is signaled to relocate and anchor to the nuclear periphery for the time necessary to complete recombination-dependent replication.

Identifier: GO:0120290
Synonyms: stalled replication fork localization to nuclear periphery involved in replication fork processing
Parent terms: is a cellular localization; part of replication fork processing
Aspect: biological process
Evidence codes: IEA electronic annotation

Genes annotated directly: acts upstream of or within, IEA (5):
B9J08_001222, B9J08_001236, B9J08_004166, B9J08_005259, RAD51
